Organism: Gallus gallus
Source: Gene Ontology annotations
Aspect: biological process
Evidence codes: IEA electronic annotation

Genes annotated directly (1):
- PKP2 (plakophilin 2): involved in, IEA

Further genes annotated to more specific terms (32):
- FERMT2 (fermitin family member 2)
- MELTF (melanotransferrin)
- CALR (calreticulin)
- CDC42 (cell division cycle 42)
- P4HB (prolyl 4-hydroxylase subunit beta)
- MYOC (myocilin)
- CRK (CRK proto-oncogene, adaptor protein)
- DOCK5 (dedicator of cytokinesis 5)
- CIB1 (calcium and integrin binding family member 1)
- KANK1 (KN motif and ankyrin repeat domains 1)
- OLFM4 (olfactomedin 4)
- SPRY4 (sprouty RTK signaling antagonist 4)
- C1QBP (complement C1q binding protein)
- DMTN (dematin actin binding protein)
- TESK1 (testis associated actin remodelling kinase 1)
- UNC13D (unc-13 homolog D)
- CASS4 (Cas scaffolding protein family member 4)
- RCC2 (regulator of chromosome condensation 2)
- CARMIL1 (capping protein regulator and myosin 1 linker 1)
- ACTN4 (actinin, alpha 4)
- AP1AR (adaptor related protein complex 1 associated regulatory protein)
- APOA1 (apolipoprotein AI)
- NEDD9 (neural precursor cell expressed, developmentally down-regulated 9)
- ITGB1BP1 (integrin subunit beta 1 binding protein 1)
- TRIOBP (TRIO and F-actin binding protein)
- NRP1 (neuropilin 1)
- SDC3 (syndecan 3)
- CRKL (CRK like proto-oncogene, adaptor protein)
- RAC1 (ras-related C3 botulinum toxin substrate 1 (rho family, small GTP binding protein Rac1))
- RREB1 (ras responsive element binding protein 1)
- ILK (integrin linked kinase)
- ABL1 (ABL proto-oncogene 1, non-receptor tyrosine kinase)

GO term: regulation of substrate adhesion-dependent cell spreading
Any process that modulates the frequency, rate or extent of substrate adhesion-dependent cell spreading.
Identifier: GO:1900024
Synonyms: regulation of cell spreading during cell substrate adhesion; regulation of substrate adhesion dependent cell spreading
Parent terms: is a regulation of cell-substrate adhesion
Regulates: regulates substrate adhesion-dependent cell spreading
Child terms with annotated genes: negative regulation of substrate adhesion-dependent cell spreading (8); positive regulation of substrate adhesion-dependent cell spreading (24)
